Organism: Homo sapiens
Source: ChEA3 tissue library, other lower GI
Content: genes co-expressed with the factor in samples of this tissue

Co-expressed genes (300):
ZC3H7B, CNOT12, EIF4G1, PRRC2B, SEC16A, ACTG1, KDM5C, SRCAP, KMT2D, PCNX3, FLII, ERGIC1, GANAB, LARP1, MAU2, CDC42BPB, SNX33, SBF1, WDR1, NDST1, BCL9L, EEF2, CHTF8, ADD1, LAMP1,
LRP10, MYH9, NCSTN, ANKRD52, COPG1, TFE3, CTDSP2, SMG5, PRRC2A, PLXNB2, SUPT6H, GBF1, DAG1, LDB1, SEC24C, ACLY, DAB2IP, GCN1, H6PD, USP19, PI4KA, RP11-45M22.4, HCFC1, ABL1, DVL3,
RAB35, TMEM94, LASP1, TBC1D9B, TMEM127, GNB1, TRIM26, SH2B2, TEKTIP1, POM121, TRIM8, COL4A2, RUSF1, PLEC, TSSK5P, TRPC4AP, SREBF2, DIDO1, ATXN2L, NFE2L1, PTTG1IP, LRP1, CTSD, USP22, TRAPPC14,
PSAP, CTTN, FTH1, AGPAT3, MAP4, RAI1, DDB1, CLPTM1, ZMIZ1, SMCR8, MAVS, HDGF, ECE1, ADIPOR1, SMARCD1, CEP170B, SURF4, PITRM1, MEGF8, RAPGEF1, TPD52L2, PIP5K1C, ARF3, DGCR2, MINK1,
HNRNPL, SEC61A1, AGRN, HDLBP, MEF2D, TEX261, CLSTN1, SRPRA, CDK9, TLN1, MAST2, UBAP1, KDM2A, PKM, UBA1, RGP1, SF3A1, IP6K1, NOMO1, ISY1-RAB43, ARHGEF17, ELF4, TAOK2, PRPF8, CTSB,
APH1A, STAT5B, U2AF2, STK40, TCAF1P1, RBM15B, PIEZO1, ATG2A, CALCOCO1, QRICH1, P4HB, SCAP, PKD1, SZRD1, TLR9, MEIS3P2, PTPRS, SDF4, MLLT1, PLXNA1, TTYH3, PFN1, CCAR2, TSNARE1, PHRF1,
AC009336.19, DNAJC5, RP11-958N24.1, NOP9, TSPAN17, WWP2, GGA3, NUCB1, DOCK6, TMEM184B, ARAP1, GOLGA3, PYGO2, ZNF777, COL6A1, INPP5E, HYOU1, CYFIP1, PPP2R5D, NCOR2, MMP14, SQSTM1, DHX38, JADE2, CALR,
BRPF3, MAPKAPK2, SENP3, FURIN, MTA2, RAB11FIP5, MYO9B, ATN1, TNRC18, REPIN1, POLR2A, VEGFA, SIN3B, MTCL2, KHSRP, PPIL2, CASC3, NUMA1, MBTPS1, ZBTB4, SLC39A7, GPR107, CAP1, RPN2, ALKBH5,
GNA12, EPHB4, TM9SF4, MAML1, UBN1, TOM1L2, COPA, PIGS, SPTAN1, DLST, AC093162.5, PITPNA, SELENON, TRAF7, MTA1, HSPG2, TBC1D16, ITPR3, RPL23AP42, PXN, ZDHHC5, BRD1, SRC, FYCO1, ALDOA,
AKT1, UBE2Z, RAVER1, SLC9A1, TBC1D2B, DHCR24, TMEM214, MFN2, SREBF1, PISD, SLC26A1, WDR6, TEAD3, CALM3, DCAF7, SNRNP200, LAMB2, RETREG2, TOR4A, RAB7A, MTCH1, DENND4B, IGF2R, RAB5B, FBRS,
TMEM63B, TMBIM1, CIZ1, HIRA, ATXN7L3, QARS, FASN, MAN2C1, MTSS2, MTMR3, LSS, CIC, INPPL1, MARS1, TNS3, MPRIP, PHC2, ZNF862, SH3PXD2A, RHOA, ESYT1, MOGS, STRN4, DVL2, ADGRA2,
CTNNA1, JUP, WBP1L, GRB2, MAN2B2, ZDHHC7, DAZAP2, EP400, SMG6, DAP, MTX1LP, NIBAN2, SHC1, ZNF384, TGOLN2, MSN, RNF44, QSOX1, GAB2, GJD3, TRRAP, MAP7D1, ULK1, RXRA, TNS1

Transcription factor: ZNF646 (zinc finger protein 646)
